Organism: Mus musculus
Source: miEAA, NPInter mature

microRNAs (1):
- mmu-miR-1949

microRNA set: 5830417I10Rik
